CTP synthase activity
Sus scrofa, Gene Ontology annotations

Catalysis of the reaction: ATP + UTP + glutamine + H20= ADP + phosphate + CTP + glutamate.

Identifier: GO:0003883
Parent terms: is a ligase activity, forming carbon-nitrogen bonds
Aspect: molecular function
Evidence codes: IBA biological aspect of ancestor; IEA electronic annotation

Genes annotated directly (2):
- CTPS1 (CTP synthase 1): enables, IEA; IBA
- CTPS2 (CTP synthase 2): enables, IEA; IBA
